Organism: Homo sapiens
Source: Rat Genome Database disease ontology annotations
Evidence codes: IAGP association of genotype and phenotype

Genes annotated directly (1):
- PIK3CA (phosphatidylinositol-4,5-bisphosphate 3-kinase catalytic subunit alpha): IAGP from OMIM; IAGP from ClinVar PMID:15016963; IAGP from ClinVar PMID:17376864; 1 more

Disease: Megalodactyly
Identifier: DOID:9006085
Synonyms: Macrodactyly
Parent terms: is a Congenital Limb Deformities
